# CAMLG

Organism: Homo sapiens
Source: miEAA, NPInter mature

microRNAs (71):
hsa-miR-545-3p hsa-miR-548j-5p hsa-miR-1263 hsa-miR-548d-3p hsa-miR-548k hsa-miR-3143 hsa-miR-4330 hsa-miR-4328 hsa-miR-425-3p hsa-miR-1910-5p hsa-miR-26a-2-3p hsa-miR-4273 hsa-miR-548a-5p hsa-miR-877-3p hsa-miR-579-3p hsa-miR-590-3p hsa-miR-1233-3p hsa-miR-142-3p hsa-miR-4329 hsa-miR-374c-5p hsa-miR-30d-3p hsa-miR-526b-3p hsa-miR-4275 hsa-miR-93-3p hsa-miR-150-3p
hsa-miR-4274 hsa-miR-335-3p hsa-miR-302c-3p hsa-miR-181b-5p hsa-miR-26b-3p hsa-miR-4276 hsa-miR-586 hsa-miR-512-3p hsa-miR-144-3p hsa-miR-4251 hsa-miR-146a-3p hsa-miR-1324 hsa-miR-129-1-3p hsa-miR-369-3p hsa-miR-548b-3p hsa-miR-136-3p hsa-miR-3074-3p hsa-miR-130b-3p hsa-miR-3123 hsa-miR-548i hsa-miR-26a-1-3p hsa-miR-617 hsa-miR-548m hsa-miR-1266-5p hsa-miR-146b-3p
hsa-miR-562 hsa-miR-30e-3p hsa-miR-3125 hsa-miR-30a-3p hsa-miR-762 hsa-miR-129-2-3p hsa-miR-548l hsa-miR-655-3p hsa-miR-143-3p hsa-miR-3157-5p hsa-miR-20a-3p hsa-miR-551b-3p hsa-miR-664a-3p hsa-miR-548c-3p hsa-miR-106a-3p hsa-miR-548w hsa-miR-615-3p hsa-miR-17-3p hsa-miR-548h-5p hsa-miR-559 hsa-miR-205-3p
